# GO0035865 cellular response to potassium ion

Organism: Homo sapiens
Source: miEAA, miRWalk GO mature

microRNAs (2):
- hsa-miR-26b-5p
- hsa-miR-16-5p
